# back skin

Organism: Mus musculus
Source: Alliance of Genome Resources curated wild-type expression
Aspect: anatomical structure

Genes expressed here (185):
- Alox12b: (TS24, RT-PCR) PMID:17130451; (TS23, RT-PCR) PMID:17130451
- Anxa8: (TS28, northern) PMID:17082908
- Arglu1: (TS28, RT-PCR) PMID:30698747
- Arhgap29: (TS28, western) PMID:28817352
- Ascl4: (TS22, RNA in situ) PMID:38770834
- Asprv1: (TS28, RT-PCR) PMID:16837463; (TS28, immunohistochemistry) PMID:16837463
- Atoh1: (TS28, knock-in reporter) PMID:19782676
- Avil: (TS28, knock-in reporter) PMID:18160648
- Bcam: (TS24, immunohistochemistry) PMID:35969606
- Bmp2: (TS28, RT-PCR) PMID:22995554
- Bmp4: (TS23, knock-in reporter) PMID:23226340
- Ccl17: (TS26, RT-PCR) PMID:30341279
- Cd3e: (TS26, immunohistochemistry) PMID:30341279
- Cdh1: (TS27, western) PMID:25340345
- Cdsn: (TS24, RT-PCR) PMID:17130451; (TS23, RT-PCR) PMID:17130451
- Celsr1: (TS27, western) PMID:36712970
- Celsr2: (TS27, western) PMID:36712970
- Cers4: (TS28, RNA in situ) PMID:21628453
- Cfl1: (TS24, RNA in situ) PMID:11809832
- Clca3a1: (TS23, RT-PCR) PMID:17130451; (TS24, RT-PCR) PMID:17130451
- Clca3a2: (TS24, RT-PCR) PMID:17130451; (TS23, RT-PCR) PMID:17130451
- Cldn1: (TS27, western) PMID:25340345; (TS28, immunohistochemistry) PMID:25340345
- Cnn2: (TS23, RT-PCR) PMID:19795511
- Crabp1: (TS28, RT-PCR) PMID:18805411; (TS28, immunohistochemistry) PMID:18805411; 5 more
- Crabp2: (TS25, RT-PCR) PMID:18805411; (TS27, RT-PCR) PMID:18805411; 2 more
- Cyfip2: (TS23, knock-in reporter) PMID:37318953
- Dgkq: (TS24, immunohistochemistry) PMID:24079595; (TS22, RT-PCR) PMID:24079595; 1 more
- Dkk4: (TS21, RNA in situ) PMID:38770834
- Dlx3: (TS24, northern) PMID:7893603
- Dmd: (TS20, knock-in reporter) PMID:9626497
- Dsc2: (TS23, RT-PCR) PMID:17130451; (TS24, RT-PCR) PMID:17130451
- Dstn: (TS24, RNA in situ) PMID:11809832
- Dtx1: (TS23, western) PMID:28263185
- Dtx3l: (TS23, western) PMID:28263185
- Dusp14: (TS23, RT-PCR) PMID:17130451; (TS24, RT-PCR) PMID:17130451
- Ecm1: (TS23, RT-PCR) PMID:17130451; (TS24, RT-PCR) PMID:17130451
- Edar: (TS24, RT-PCR) PMID:18561327; (TS22, RT-PCR) PMID:18561327; 1 more
- Egfr: (TS28, RT-PCR) PMID:27105606; (TS22, RT-PCR) PMID:27105606; 2 more
- Emcn: (TS21, immunohistochemistry) PMID:34174014; (TS22, immunohistochemistry) PMID:34174014
- Ephb6: (TS23, RT-PCR) PMID:17130451; (TS24, RT-PCR) PMID:17130451
- Ercc1: (TS28, western) PMID:20407824
- Eya1: (TS22, RT-PCR) PMID:26864490; (TS21, RT-PCR) PMID:26864490
- Fa2h (fatty acid 2-hydroxylase): (TS28, RNA in situ) PMID:21628453; (TS28, northern) PMID:21628453
- Fabp4: (TS24, immunohistochemistry) PMID:23555789; (TS26, immunohistochemistry) PMID:23555789; 1 more
- Fabp5: (TS25, RT-PCR) PMID:18805411; (TS27, RT-PCR) PMID:18805411; 3 more
- Far2: (TS24, RT-PCR) PMID:17130451; (TS23, RT-PCR) PMID:17130451
- Fgf2: (TS26, RT-PCR) PMID:10984614
- Fgf20: (TS22, knock-in reporter) PMID:37318953
- Fgf7: (TS26, RT-PCR) PMID:10984614
- Fgfr2: (TS26, RT-PCR) PMID:10984614
- Flg: (TS26, immunohistochemistry) PMID:28650975
- Flt4: (TS23, immunohistochemistry) PMID:11279005
- Fmo2: (TS23, RT-PCR) PMID:17130451; (TS24, RT-PCR) PMID:17130451
- Foxa2: (TS27, RT-PCR) PMID:19270025
- Foxa3: (TS27, RT-PCR) PMID:19270025
- Foxc1: (TS27, RT-PCR) PMID:19270025
- Fras1: (TS22, immunohistochemistry) PMID:17596926
- Frem1: (TS22, immunohistochemistry) PMID:17596926
- Frem2 (Fras1 related extracellular matrix protein 2): (TS25, immunohistochemistry) PMID:16880404; (TS22, immunohistochemistry) PMID:17596926
- Frem3: (TS22, immunohistochemistry) PMID:17596926
- Fzd1: (TS22, RT-PCR) PMID:15245425
- Fzd2: (TS22, RT-PCR) PMID:15245425
- Fzd3: (TS22, RT-PCR) PMID:15245425
- Fzd4: (TS22, RT-PCR) PMID:15245425
- Fzd5: (TS22, RT-PCR) PMID:15245425
- Fzd6: (TS22, RT-PCR) PMID:15245425
- Fzd7: (TS22, RT-PCR) PMID:15245425
- Fzd8: (TS22, RT-PCR) PMID:15245425
- Fzd9: (TS22, RT-PCR) PMID:15245425
- Gjb2: (TS24, RT-PCR) PMID:17130451; (TS23, RT-PCR) PMID:17130451
- Gjb5: (TS28, northern) PMID:17961533
- Gli1: (TS28, RT-PCR) PMID:22995554
- Gm12606: (TS21, RT-PCR) PMID:29209359
- Gm2a: (TS24, RT-PCR) PMID:17130451; (TS23, RT-PCR) PMID:17130451
- Golim4: (TS21, immunohistochemistry) PMID:34174014
- Grhl3: (TS25, RT-PCR) PMID:30689861
- Grip1: (TS22, immunohistochemistry) PMID:16880404
- Hoxa1: (TS21, RT-PCR) PMID:26864490; (TS22, RT-PCR) PMID:26864490
- Hoxa2 (homeobox A2): (TS22, RT-PCR) PMID:26864490; (TS21, RT-PCR) PMID:26864490
- Hoxa4: (TS25, RNase protection) PMID:8105001; (TS26, RNase protection) PMID:8105001
- Hoxb2: (TS27, RNase protection) PMID:8105001; (TS25, RNase protection) PMID:8105001; 2 more
- Hoxb3: (TS25, RNase protection) PMID:8105001; (TS26, RNase protection) PMID:8105001
- Hoxb4: (TS28, RNase protection) PMID:8105001; (TS25, RNase protection) PMID:8105001; 2 more
- Hoxb5: (TS26, RNase protection) PMID:8105001; (TS25, RNase protection) PMID:8105001
- Hoxb6: (TS26, RNase protection) PMID:8105001; (TS25, RNase protection) PMID:8105001
- Hoxb7: (TS26, RNase protection) PMID:8105001; (TS25, RNase protection) PMID:8105001
- Hoxb8 (homeobox B8): (TS25, RNase protection) PMID:8105001; (TS26, RNase protection) PMID:8105001
- Hoxb9: (TS26, RNase protection) PMID:8105001; (TS25, RNase protection) PMID:8105001
- Hoxc4: (TS25, RNase protection) PMID:8105001; (TS28, RNase protection) PMID:8105001; 2 more
- Hoxc8: (TS26, RNA in situ) PMID:7779685
- Hoxd4 (homeobox D4): (TS25, RNase protection) PMID:8105001; (TS26, RNase protection) PMID:8105001
- Icam1: (TS26, RT-PCR) PMID:28095415; (TS28, RT-PCR) PMID:28095415
- Id4: (TS24, RT-PCR) PMID:17130451; (TS23, RT-PCR) PMID:17130451
- Igfbp4: (TS23, RT-PCR) PMID:19795511
- Il18: (TS24, RT-PCR) PMID:17130451; (TS23, RT-PCR) PMID:17130451
- Il1b: (TS26, RT-PCR) PMID:28095415; (TS28, RT-PCR) PMID:28095415
- Il33: (TS28, RT-PCR) PMID:28095415; (TS26, RT-PCR) PMID:28095415
- Inhbb: (TS23, RT-PCR) PMID:19795511
- Irf6: (TS25, RT-PCR) PMID:30689861
- Itga9: (TS26, immunohistochemistry) PMID:24764452
- Itgam: (TS28, immunohistochemistry) PMID:27464987
- Ivl: (TS27, RT-PCR) PMID:21930775; (TS26, immunohistochemistry) PMID:28650975
- Klf3: (TS23, RT-PCR) PMID:17130451; (TS24, RT-PCR) PMID:17130451
- Klk5: (TS27, RT-PCR) PMID:28095415
- Klk7: (TS27, western) PMID:28095415; (TS23, RT-PCR) PMID:17130451; 2 more
- Krt10: (TS28, immunohistochemistry) PMID:16837463
- Krt14: (TS22, RT-PCR) PMID:18561327; (TS27, immunohistochemistry) PMID:25340345; 9 more
- Krt17: (TS28, western) PMID:9786956
- Krt18: (TS25, immunohistochemistry) PMID:27693698; (TS28, immunohistochemistry) PMID:27693698
- Krt5: (TS25, immunohistochemistry) PMID:27693698; (TS28, immunohistochemistry) PMID:27693698
- Krt75: (TS28, immunohistochemistry) PMID:19270025
- Krt76: (TS27, western) PMID:25340345; (TS28, immunohistochemistry) PMID:25340345; 4 more
- Krt8: (TS28, immunohistochemistry) PMID:24717433; (TS28, immunohistochemistry) PMID:27693698; 1 more
- Lamc1: (TS25, immunohistochemistry) PMID:16880404; (TS22, immunohistochemistry) PMID:16880404
- Lce1b: (TS27, RT-PCR) PMID:21930775
- Lgals7: (TS22, RNA in situ) PMID:10410902
- Loricrin: (TS26, immunohistochemistry) PMID:28650975; (TS27, RT-PCR) PMID:21930775; 1 more
- Lypd3: (TS26, immunohistochemistry) PMID:21339181; (TS27, immunohistochemistry) PMID:21339181; 4 more
- Lyve1: (TS22, immunohistochemistry) PMID:25190801; (TS25, immunohistochemistry) PMID:26319580; 3 more
- Map2: (TS24, RT-PCR) PMID:17130451; (TS23, RT-PCR) PMID:17130451
- Mir10a: (TS22, RNA in situ) PMID:26864490; (TS21, RNA in situ) PMID:26864490
- Mir205: (TS22, RNA in situ) PMID:26864490
- Mki67: (TS28, immunohistochemistry) PMID:28332498; (TS25, immunohistochemistry) PMID:18805411
- Mmp2: (TS23, RT-PCR) PMID:19795511
- Mmp9: (TS21, immunohistochemistry) PMID:28068897; (TS25, immunohistochemistry) PMID:28068897; 1 more
- Myc: (TS23, RT-PCR) PMID:21621827; (TS28, western) PMID:21621827; 6 more
- Ncam1: (TS24, immunohistochemistry) PMID:9815282
- Nefh: (TS27, immunohistochemistry) PMID:23948231
- Nes: (TS28, RT-PCR) PMID:27105606; (TS22, RT-PCR) PMID:27105606; 2 more
- Nlrp10: (TS24, RT-PCR) PMID:17130451; (TS23, RT-PCR) PMID:17130451
- Notch1: (TS23, western) PMID:28263185
- Npnt: (TS24, RNA in situ) PMID:11546798
- Nr3c1: (TS28, RT-PCR) PMID:30698747
- Nrp2: (TS22, immunohistochemistry) PMID:34174014; (TS21, immunohistochemistry) PMID:34174014
- Pdgfa: (TS22, knock-in reporter) PMID:25166724; (TS26, RT-PCR) PMID:10984614
- Pdgfra: (TS28, knock-in reporter) PMID:30158243; (TS27, knock-in reporter) PMID:30158243; 1 more
- Pdpn: (TS22, immunohistochemistry) PMID:35628521
- Pecam1: (TS22, immunohistochemistry) PMID:25190801; (TS23, immunohistochemistry) PMID:28263185
- Podxl: (TS22, immunohistochemistry) PMID:35628521
- Pou2f3: (TS26, RT-PCR) PMID:10984614
- Prox1: (TS21, immunohistochemistry) PMID:34174014; (TS26, immunohistochemistry) PMID:24764452; 4 more
- Ptch1: (TS28, RT-PCR) PMID:22995554
- Ptger1: (TS27, RT-PCR) PMID:14632179; (TS28, RT-PCR) PMID:14632179
- Ptger2: (TS27, RT-PCR) PMID:14632179; (TS28, RT-PCR) PMID:14632179
- Ptger3 (prostaglandin E receptor 3 (subtype EP3)): (TS27, RT-PCR) PMID:14632179; (TS28, RT-PCR) PMID:14632179
- Ptger4: (TS27, RT-PCR) PMID:14632179; (TS28, RT-PCR) PMID:14632179
- Ptgs1: (TS23, RT-PCR) PMID:17130451; (TS24, RT-PCR) PMID:17130451; 3 more
- Ptgs2: (TS27, RT-PCR) PMID:14632179; (TS28, RT-PCR) PMID:14632179; 1 more
- Rgs5: (TS24, RT-PCR) PMID:17130451; (TS23, RT-PCR) PMID:17130451
- Rspo1 (R-spondin 1): (TS20, RT-PCR) PMID:37982496; (TS20, RNA in situ) PMID:37982496; 4 more
- Rspo3 (R-spondin 3): (TS20, RNA in situ) PMID:37982496; (TS21, RT-PCR) PMID:37982496; 3 more
- Sbsn: (TS24, RNA in situ) PMID:32884021
- Sdcbp: (TS26, immunohistochemistry) PMID:23180153; (TS22, immunohistochemistry) PMID:23180153
- Serpina12: (TS24, RT-PCR) PMID:17130451; (TS23, RT-PCR) PMID:17130451
- Shh: (TS23, knock-in reporter) PMID:37318953; (TS26, RT-PCR) PMID:10984614; 4 more
- Six1 (sine oculis-related homeobox 1): (TS21, RT-PCR) PMID:26864490; (TS22, RT-PCR) PMID:26864490
- Slc27a4: (TS27, western) PMID:23226340
- Smpd3: (TS24, RT-PCR) PMID:17130451; (TS23, RT-PCR) PMID:17130451
- Sostdc1: (TS23, RT-PCR) PMID:19795511
- Spink5: (TS23, RT-PCR) PMID:17130451; (TS27, RT-PCR) PMID:28095415; 1 more
- Stat3: (TS26, immunohistochemistry) PMID:30341279
- Tesc: (TS23, RT-PCR) PMID:17130451; (TS24, RT-PCR) PMID:17130451
- Tfap2a: (TS25, RT-PCR) PMID:30689861
- Tgfa: (TS26, RT-PCR) PMID:18485343; (TS24, RT-PCR) PMID:18485343
- Tgfb1: (TS28, RT-PCR) PMID:22995554
- Tgfb2: (TS28, RT-PCR) PMID:22995554; (TS26, RT-PCR) PMID:10984614
- Tgfbi: (TS23, RT-PCR) PMID:19795511
- Tgfbr2 (transforming growth factor, beta receptor II): (TS22, RNA in situ) PMID:8119124
- Tie1: (TS26, immunohistochemistry) PMID:24764452
- Tnf: (TS28, RT-PCR) PMID:28095415; (TS26, RT-PCR) PMID:28095415
- Tob1: (TS22, RT-PCR) PMID:26864490; (TS21, RT-PCR) PMID:26864490
- Trps1: (TS26, RT-PCR) PMID:18713754; (TS27, RT-PCR) PMID:18713754; 2 more
- Tsku: (TS28, RT-PCR) PMID:22995554; (TS27, RT-PCR) PMID:22995554
- Tslp (thymic stromal lymphopoietin): (TS28, RT-PCR) PMID:28095415; (TS26, RT-PCR) PMID:28095415
- Upk1b: (TS24, RT-PCR) PMID:17130451; (TS23, RT-PCR) PMID:17130451
- Wincr1: (TS21, RT-PCR) PMID:29209359
- Wnt10a: (TS20, northern) PMID:8875992; (TS22, RT-PCR) PMID:11520664
- Wnt10b: (TS22, RT-PCR) PMID:11520664; (TS20, northern) PMID:8875992; 1 more
- Wnt11: (TS22, RT-PCR) PMID:11520664
- Wnt3: (TS22, RT-PCR) PMID:11520664
- Wnt4 (WNT family member 4): (TS22, RT-PCR) PMID:11520664
- Wnt5a: (TS28, RT-PCR) PMID:22995554; (TS22, RT-PCR) PMID:11520664
- Wnt6 (WNT family member 6): (TS22, RT-PCR) PMID:11520664
- Wnt7a: (TS22, RT-PCR) PMID:11520664
- Wnt7b: (TS22, RT-PCR) PMID:11520664

Further genes annotated to more specific terms (36):
Hes5, Egln3, Slc2a1, Hey2, Notch2, Dll4, Col3a1, Adam17, Heyl, Adam8, Hk2, Jag2, Ccn2, Egln1, Notch3, Hes1, Krt1, Dll3, Serpine1, Eno1, Hey1, Tgfb3, Notch4, Vegfa, Hif1a,
Fn1, Dll1, Krt15, Egln2, Jag1, Postn, Epas1, Eln, Hif1an, Bnip3, Adam10

Identifier: EMAPA:36392
Parent terms: part of skin; part of back of trunk
Child terms with annotated genes: upper back skin (45)
